Organism: Mus musculus
Source: ChIP-Atlas target genes
Method: ChIP-seq peaks within 1 kb of the transcription start site, averaged over public experiments; at most 1,000 genes are listed

Genes ranked by mean peak score (1000):
Sspn, Wdfy2, Zfp180, Dynll1, Zfp869, Kctd9, Cdca2, Rtn4, Osbp, Evi5l, Rnf5, Ap2a1, Map7d1, Hspa8, Mpc2, Dcaf6, Sertad1, Gsk3b, Opn3, Asmt, Sertad2, Pccb, Adnp2, Ppp2r5a, Srgap2,
Fam72a, Cic, Usp5, Khsrp, Tomm40, Cdca3, Unk, Paxx, G3bp1, Lmna, Pak6, Rap2a, Hnrnpa1, Cbx5, Coq7, Sp1, Garem1, Tbc1d10b, Mylpf, Tle4, Abhd2, Aco1, Cdc42se2, Ric8b, Ppm1b,
Dact3, Hsd17b12, Rab40c, Samd4b, Gmfg, Zfp97, Srebf2, Fam76b, Fhip1b, Cep57, Csnk1g2, Lrif1, Idi1, Kat6b, Hip1, Clu, Ttc41, Hsp90b1, Lin52, Aldh6a1, Xpo1, Dnpep, Zfp143, Slc25a42, Uvrag,
Inpp5a, Rab5b, Zfp78, Arrdc4, Eif2ak3, Brpf1, Lrch4, Ptbp1, Serpini1, Pdcd10, Atp5mc1, Trim9, Zbtb5, Usp38, Rps19, Gm38396, Hbp1, Qars1, Oard1, Nfya, Rab8a, Impact, Slx4ip, Mkks, Ankrd50,
Ska2, Prr11, Dixdc1, Med16, Leprot, Fbxo5, Nacc2, Pja2, Mib2, Msh3, Dhfr, Add3, Paip2b, Ankhd1, Camta1, Sec11c, Zfp444, Hspa5, Hnrnpc, Hdac4, M6pr, Morf4l2, Ankmy1, Usp1, Hnrnpul1,
Sin3a, Cdv3, Cdip1, Etnk1, Birc6, Tom1l2, Drc3, Pacsin2, Eif5a, Sap30bp, Recql5, Klf4, Tnrc6b, Mon1b, Oasl1, Rbm15, Pbdc1, Itsn1, Cryzl1, Narf, Ptp4a1, Shpk, Ctns, Opa3, P4hb,
Usp22, Odf2l, Tmx2, Med19, Wdr37, Egr1, Cnot3, Eapp, Srp54c, Srp54b, Ep400, Slc49a4, Imp4, Vma22, Nt5c3, Polr2a, Kmt5c, Rc3h1, H3f3b, Uqcrq, Hapstr1, Tfg, Asb7, Wdpcp, Mdh1,
Cmc2, Cenpn, Kdm4a, Plag1, Mtmr4, Stip1, Tmem65, Matcap1, Fosl2, Kdm4b, Ubxn6, Hdgfl2, Maz, Katnb1, Dclk1, Ncapg2, Tpr, Odr4, Pabpn1, Eif3j2, Eif3j1, Arhgap35, Ints9, Hmbox1, Mzf1,
Ing3, Zfp446, Etfdh, 4930579G24Rik, Myl12a, Zfp790, Srd5a1, Nsun2, Rbm25, Ppp6r3, Qdpr, Krtap2-4, Sult2b1, Cand1, Poldip3, Fem1c, Srsf2, Mfsd11, AW551984, Mxd1, Mex3c, Tarbp2, Abtb1, Mlip, Sun1,
Ddx42, Ccdc47, Map9, Rita1, Ddx54, Dcaf11, AI987944, Map3k12, Wdr75, Swsap1, Cyth2, Pcx, Stk40, Elmo2, Mynn, Ankrd54, Alg14, Zranb3, R3hdm1, Sec16a, Mpp4, Kdm3a, Gtf3c6, Prnp, Prn,
S100a3, Mideas, Fbxo11, Cgref1, Arid4a, Rab30, Pgrmc2, Smg1, Desi2, Capn10, Lsm4, Mknk2, Kbtbd8, Stt3a, Rtn3, Sp2, Snrnp70, Heatr1, Ppp2r1a, Pwwp2a, Zfp781b, Gm3055, Stpg2, Ctnnal1, Prkdc,
Mcm4, Carm1, Rack1, Kifc2, Cyhr1, Rpp40, Septin2, Hdlbp, Stx5a, Tex54, Usp20, BC005624, Wdr13, Tubb4b, Zfp433, Gm32687, Sptlc2, Tpst2, Leng8, Traf7, Ahcyl2, Gtpbp2, Snx12, Glrx5, Fdxr,
Fbxl19, Rnft1, Ubtd1, Mms19, 9430015G10Rik, Cactin, Fntb, Hmgcs1, Sprr1a, Rfx1, Ptrhd1, Dynlt2a2, Dynlt2a3, Cenpo, Cacul1, Fzr1, Dazap2, Rab11b, Zfp788, Wipi1, Tiprl, Hsph1, Trmt10a, Mttp, E2f3,
Mrps28, Prdm10, Ptprn, Hnrnpl, Rdm1, Ypel4, Nxf7, Ypel5, Mlec, Tbl2, Ece2, Zfp868, Cblb, Zfp948, H4c3, Zkscan5, Gsk3a, Tmem256, Nlgn2, Neu2, Ndufb5, Mrpl47, Sap130, L3hypdh, Jkamp,
Rps29, Asf1b, Rnf40, Cfap119, Rab28, Zfp263, Atf7, Kbtbd7, Ensa, H4c14, Pin1, Tex14, Pcnx3, Map3k11, Ell, Anapc15, Rpl10, Spag7, Jmjd1c, Pemt, Ubxn4, Slc25a28, Fat3, Myo1c, Mapre2,
Tox4, Rab2b, Setd3, Ccnk, Rnf44, Trim45, Myh9, Tsga10, Map4, Zfp248, H4c18, Ermardl2, Nt5dc3, Fyco1, Dnajb6, Ints6, Nme1, Garnl3, Rhoq, Smarca5, Cnnm2, Banp, Ngdn, Trappc2b, Trib1,
Fgd4, Homer2, Eif4a1, Zfp524, Fiz1, Bclaf1, Brat1, Ptov1, Mstn, Tmem60, Phtf2, Lgals7, Tomm70a, Ppp1r15b, Dusp1, Rpp38, Vcp, Mtrf1l, Zfp219, Bcl2l1, Ist1, Ogfod2, Nedd8, Gmpr2, Kpnb1,
Katnal1, Qtrt2, Ccdc191, Smg9, Pank3, Gm6712, Nr4a1, Zdhhc5, Svip, Ccn3, Dhcr7, Klhl9, Atosb, Map3k3, Vps35, Spty2d1, Orc6, Tcerg1, Smdt1, Plec, Gpbp1, Tti2, Actl6a, Gtpbp8, Mdc1,
Rad23b, Ppme1, C2cd3, Rps6ka5, Gsn, Rnpc3, Papss1, Clasp1, Tcte3, Spag9, Hmgn1, Rspry1, Psme3ip1, Ripk2, Srsf7, Med28, Nipsnap3b, Ubb, 1700030J22Rik, Atosa, Spata31e2, Tcta, Snx27, Rhoa, Fbrs,
Ermardl1, Rabl3, Nampt, Gtf2e1, Chrna9, Copz1, Dynll2, Snai3, Acaa1a, Oaz1, Slc25a23, Celf2, Mesd, Tsnaxip1, Ranbp10, Rxylt1, Ndufa5, Eaf2, Asb15, Ifrd1, Creb5, Calcoco1, Zfp619, Bcl10, Mob3a,
Izumo4, Atp2b2, Armc5, Zfp696, Paqr3, Tars1, Rab5a, Pnkd, Aamp, Tuba1a, Ttll5, Erg28, Npm1, Maco1, Zfp369, Tet3, Gpr108, Ggps1, Arid4b, Tnfaip3, Mypop, Ube2d3, Shc3, Ncln, Cltc,
Dmxl1, Ippk, Zcwpw2, Azi2, Snrpd2, Qpctl, H4c8, Gtpbp1, Zkscan1, Camk2a, Emp1, Cep97, Rccd1, Rmi1, Hnrnpk, Pik3r3, Rmc1, H2az1, Ttc14, Snx15, Crnkl1, Cfap61, Mphosph9, Mtrfr, Nudt13,
Krtap9-21, Rmnd5a, Krtap1-5, Enthd1, Selenof, Mlh1, Hs2st1, Epm2aip1, Gm33989, Enox2, Rbx1, Nfe2l1, Clcn3, Prkn, Pacrg, Kbtbd3, Aasdhppt, Gast, Atxn7l2, Npas4, Nbr1, Brca1, H4c4, Cln8, Psmd5,
Pdap1, Bud31, Mmachc, Ccdc163, Slc25a25, Hsp90ab1, Errfi1, Zfp438, Prcc, LOC114841036, Fosl1, Fkbp2, Selenoi, Rprd2, Limk1, Baiap2, Wasf2, Zfp317, Aldh4a1, Zfc3h1, Wdr89, Uqcrh, Thap2, Lrrc41, Ftsj1,
Ptprs, Zbtb18, Hexim1, Znfx1, Mis12, Derl2, Rsrp1, Lbh, Jpt1, Nop16, Higd2a, Fos, BC005537, Zfp697, Dpy19l3, Rab6a, Nars1, N4bp2l2, Btg1, Ilf3, Sdf2l1, Ppp1r11, Ermard, Sugt1, Trim41,
Zer1, Nop14, Grk4, Sox4, Shoc2, Bbip1, Actb, Klhl21, Ap3m1, Adk, Zbtb35, Zbtb37, Azin1, Arl2, Hspbp1, AW146154, Nudt9, B9d2, AW549877, Dnajb9, Coq8b, Rab1a, Dync1i2, Ablim1, Snd1,
Homer1, Spink13, Sox9, Pcmtd1, Hscb, Chek2, Pbx1, Zfp607b, Micu3, Map3k10, Cdk20, Dux, Des, Cenpu, Calr, Ssbp2, Rpgrip1l, Fto, Nucleolin, H3c13, H2bc18, Svil, Mvk, Mmab, Thrap3,
Slc39a9, Erh, Lnpep, Srxn1, Pcgf5, Jun, Tob1, Yme1l1, Mastl, Slc1a4, Ubn2, Vapa, Isy1, Zfp385b, Xpot, Trim27, Tbc1d17, Phlpp1, Ankrd22, Akt1s1, Vcl, Tvp23b, Ier5, Ctnnbip1, Bsdc1,
Scamp4, Adat3, Ccdc90b, Gorab, Atf4, Hspa2, Ddx50, Zscan21, Clip1, Uba3, Kcnip4, Kif1b, Sp4, Taf13, Insig1, Fdxacb1, Cfap68, Ttc9c, Hnrnpul2, Sfi1, Shprh, Nmt1, Alyref2, Rnf39, Pvr,
Phyhipl, Gdap1, Herpud1, Ddit3, Sypl1, Scrt2, Prrc2a, Pip4p1, Btg2, Gabrr2, Tfrc, Emsy, Sel1l, St3gal2, Pcna, Gm10509, Gadd45g, Efnb2, Ift27, Eps8, Proser1, Nhlrc3, Hagh, Fahd1, H2ax,
Wwox, Uchl1, Eef1g, Atg5, Edem3, Afg2a, Nudt6, Sult1b1, Rab10, Fscn1, Etfrf1, Esrra, Dnai7, Mthfd1, Tsen34, Mboat7, Iars1, Tbccd1, Ssh2, Dnajb11, Tox2, H4c9, Slc8a1, Cstf1, Aurka,
Phf12, Tmed1, Zcwpw1, Mepce, Cyld, Prkcsh, H3c6, Odad3, Wdr12, Ppat, Paics, Carf, Adck1, Napa, Aplp2, Clpb, Sox11, Siah1b, Gpr155, Adgrg1, Shld2, Glud1, Ahcy, Txlna, Plk2,
Btbd8, Ddx5, Cep95, Clpp, Pik3ca, Yju2b, Acin1, 1700123O20Rik, B4galt5, Rab39b, Csrnp2, Cep63, Anapc13, Rps9, Junb, Calm2, Smpd3, Nabp1, Tomm20, Peli2, Nudcd1, Eny2, Rsrc2, Kntc1, Ing1,
Helt, Ctnna1, Pspc1, Rpl39, Atf2, Suco, Lcmt2, Gins2, Fndc9, Mapda, Poc5, Lrig2, Iftap, Ap1g1, Tmem80, Dnaja1, Deaf1, Srsf3, Srp54a, Abcb8, Sgip1, Cdk19, Zfp668, Rpl3, Prkra,
Tm9sf4, Rpp30, Ube2s, Osbpl9, Aldh3a2, Ubfd1, Slc30a5, Ears2, Cdk14, Vkorc1l1, Sub1, Ctdp1, Actn4, Wdr19, Rpl41, Ppp1r15a, Plekha4, Hint3, Wbp11, Rcan2, Dctn4, BC049715, Ankrd40, Trap1, Tom1,
Rpl13a, Dgat2, H4c1, Stmp1, Timm21, Fbxo15, Srrm2, Prkar1b, Dnaaf5, Rps12, Ints13, Fgfr1op2, Fam53c, Tbc1d14, Smarca2, Ckb, Ubxn10, Sv2c, Maff, Inpp5f, Hook1, Zfp959, Skp1, H2ac19, H2ac18,
Gm51598, Wscd1, Odaph, Lmbrd1, Map1s, Malt1, Iba57, Cenpc1, Slc39a10, Rfx3, Spsb3, Nubp2, Zfp142, Mrpl17, Hs3st2, Bcs1l, Tcp1, Mrpl18, Etf1, Casp2, Sos2, Dhx16, Epb41l1, Tsc22d1, Calm1,
Stag3, Slc19a2, Pop5, Gpc2, Zbtb21, Tmem129, Tacc3, Sdf4, Rhob, Mycn, B3galt6, Gcnt2, Fbxo47, Vmn2r4, Gpank1, Csnk2b, Zwint, Ccnt2, Vgf, Slc10a6, Tbc1d23, 1110004F10Rik, Spryd7, Wnk1, Pi4k2a,
Elp1, Abitram, Zfp574, Smg5, Mllt3, H4f16, Mgat1, Mettl4, Trp63, Rfxank, Herpud2, Mef2bl, Borcs8, Ralgapa2, Kat7, Ddit4, Ccna2, Zhx1, Rrbp1, Uap1, Npc2, Isca2, Dedd, Zfp119a, Kremen1,
Mat2a, Utp18, Tpp2, Mbtd1, Map3k14, Yipf2, Timm29, Pim1, Kdm8, Hmg20b, Ephx4, Tmem175, Qtman, Glul, Gak, Bbs12, Sugct, Rps2, Oxnad1, Mplkip, Dph3, Impdh2, Ifrd2, Rnf187, Nufip2

Factor: Fosb (Fos B proto-oncogene, AP-1 transcription factor subunit)
